# GDP-D-glucose phosphorylase activity

Organism: Mus musculus
Source: Gene Ontology annotations
Aspect: molecular function
Evidence codes: IBA biological aspect of ancestor; IEA electronic annotation; ISO sequence orthology; ISS sequence or structural similarity

Catalysis of the reaction: GDP-alpha-D-glucose + phosphate = alpha-D-glucose-1-phosphate + GDP.

Genes annotated directly (1):
- Gdpgp1 (GDP-D-glucose phosphorylase 1): enables, IEA; ISS; IBA; ISO

Identifier: GO:0080048
Synonyms: GDP:glucose-1-phosphate guanyltransferase activity; glucose-1-phosphate guanylyltransferase (GDP) activity
Parent terms: is a guanylyltransferase activity
